16239301-SuppTable3
Homo sapiens, Harmonizome dataset GeneSigDB Published Gene Signatures

Study: PMID:16239301
Link: http://genesigdb.org/genesigdb/signaturedetail.jsp?signatureId=16239301-SuppTable3
Set type: PubMedID
Association: gene-PubMedID associations by PubMedID of publication reporting gene signature
Measurement: association by data aggregation

Genes (19):
- ADCY9 (adenylate cyclase 9)
- AR (androgen receptor)
- CA12 (carbonic anhydrase 12)
- CAP2 (cyclase associated actin cytoskeleton regulatory protein 2)
- CITED2 (Cbp/p300 interacting transactivator with ED-rich tail 2)
- CX3CR1 (C-X3-C motif chemokine receptor 1)
- LMO4 (LIM domain only 4)
- NDNF (neuron derived neurotrophic factor)
- NEDD9 (neural precursor cell expressed, developmentally down-regulated 9)
- NLGN1 (neuroligin 1)
- PFKFB3 (6-phosphofructo-2-kinase/fructose-2,6-biphosphatase 3)
- PIK3R1 (phosphoinositide-3-kinase regulatory subunit 1)
- PTK6 (protein tyrosine kinase 6)
- RMND1 (required for meiotic nuclear division 1 homolog)
- SLC19A1 (solute carrier family 19 member 1)
- SOHLH2 (spermatogenesis and oogenesis specific basic helix-loop-helix 2)
- SOX9 (SRY-box transcription factor 9)
- SULT1E1 (sulfotransferase family 1E member 1)
- UGCG (UDP-glucose ceramide glucosyltransferase)
